Organism: Homo sapiens
Source: miEAA, miRPathDB GO Biological process mature

microRNAs (1):
- hsa-miR-19a-3p

microRNA set: trachea cartilage morphogenesis
